Organism: Homo sapiens
Source: DISEASES (Jensen lab), knowledge channel; confidence from 1 to 5

Genes annotated directly (3):
- ABCB7 (ATP binding cassette subfamily B member 7): confidence 5, MedlinePlus
- COMT (catechol-O-methyltransferase): confidence 5, MedlinePlus
- TBX1 (T-box transcription factor 1): confidence 5, MedlinePlus

Term: ICD10:D821
